Organism: Rattus norvegicus
Source: miEAA, TransmiR Transcription factors precursor

microRNAs (1):
rno-mir-338

microRNA set: Egr2
